microRNA set: regulation of cell communication by electrical coupling involved in cardiac conduction (GO:1901844)
Species: Homo sapiens
Database: miEAA, GO Annotations indirect mature

microRNAs (346):
hsa-miR-122b-3p, hsa-miR-4311, hsa-miR-142-5p, hsa-miR-3184-5p, hsa-miR-664a-3p, hsa-miR-382-3p, hsa-miR-335-5p, hsa-miR-3140-3p, hsa-miR-4760-3p, hsa-miR-6846-5p, hsa-miR-3136-5p, hsa-miR-1972, hsa-miR-4282, hsa-miR-106a-3p, hsa-miR-124-3p, hsa-miR-548ag, hsa-miR-584-3p, hsa-miR-4770, hsa-miR-15a-5p, hsa-miR-4513, hsa-miR-4709-3p, hsa-miR-550b-2-5p, hsa-miR-3666, hsa-miR-586, hsa-miR-3613-3p,
hsa-miR-4649-5p, hsa-miR-6738-5p, hsa-miR-196a-5p, hsa-miR-4295, hsa-miR-510-5p, hsa-miR-27b-3p, hsa-miR-106b-5p, hsa-miR-19b-2-5p, hsa-miR-6838-5p, hsa-miR-5582-3p, hsa-miR-6808-5p, hsa-miR-4530, hsa-miR-1468-3p, hsa-miR-642b-3p, hsa-miR-660-3p, hsa-miR-7856-5p, hsa-miR-4783-5p, hsa-miR-3609, hsa-miR-17-5p, hsa-miR-4691-5p, hsa-miR-9500, hsa-miR-585-5p, hsa-miR-3973, hsa-miR-4514, hsa-miR-6887-5p,
hsa-miR-5696, hsa-miR-3659, hsa-miR-518e-5p, hsa-miR-598-3p, hsa-miR-6165, hsa-miR-1250-3p, hsa-miR-1207-5p, hsa-miR-3123, hsa-miR-570-3p, hsa-miR-670-3p, hsa-miR-454-3p, hsa-miR-6893-5p, hsa-miR-6857-3p, hsa-miR-4692, hsa-miR-6792-5p, hsa-miR-519d-3p, hsa-miR-6124, hsa-miR-450b-5p, hsa-miR-5700, hsa-miR-3185, hsa-miR-6077, hsa-miR-196b-5p, hsa-miR-548d-3p, hsa-miR-5197-3p, hsa-let-7b-3p,
hsa-miR-523-5p, hsa-miR-548c-3p, hsa-miR-766-5p, hsa-miR-4659b-3p, hsa-miR-34b-5p, hsa-miR-432-3p, hsa-miR-4502, hsa-miR-18a-5p, hsa-miR-564, hsa-miR-873-5p, hsa-miR-4671-3p, hsa-miR-142-3p, hsa-miR-4773, hsa-miR-595, hsa-miR-6505-5p, hsa-miR-3665, hsa-miR-4777-5p, hsa-miR-613, hsa-miR-8055, hsa-miR-3142, hsa-miR-526b-3p, hsa-miR-4266, hsa-miR-548bb-3p, hsa-miR-6080, hsa-miR-548ac,
hsa-miR-583, hsa-miR-6754-5p, hsa-miR-19a-5p, hsa-miR-29b-3p, hsa-miR-3616-3p, hsa-miR-3617-5p, hsa-miR-1227-3p, hsa-miR-548ai, hsa-miR-4453, hsa-miR-7851-3p, hsa-miR-1185-2-3p, hsa-miR-548f-5p, hsa-let-7f-1-3p, hsa-miR-6871-3p, hsa-miR-940, hsa-miR-4763-3p, hsa-miR-5590-3p, hsa-miR-4517, hsa-miR-519a-5p, hsa-miR-6888-5p, hsa-miR-29c-3p, hsa-miR-548f-3p, hsa-miR-5590-5p, hsa-miR-369-3p, hsa-miR-206,
hsa-miR-548ah-5p, hsa-miR-3611, hsa-miR-31-3p, hsa-miR-548a-3p, hsa-miR-4688, hsa-miR-6760-3p, hsa-miR-4659a-3p, hsa-miR-6729-5p, hsa-miR-29a-3p, hsa-miR-634, hsa-miR-4668-5p, hsa-miR-4468, hsa-miR-1324, hsa-miR-5193, hsa-miR-4428, hsa-miR-7-5p, hsa-miR-4304, hsa-miR-185-5p, hsa-miR-1245b-5p, hsa-miR-20a-5p, hsa-miR-7112-3p, hsa-miR-943, hsa-miR-139-5p, hsa-miR-4733-3p, hsa-miR-4729,
hsa-miR-195-5p, hsa-miR-107, hsa-miR-338-5p, hsa-miR-493-5p, hsa-miR-374c-5p, hsa-let-7c-3p, hsa-miR-511-3p, hsa-miR-557, hsa-miR-6753-5p, hsa-miR-19a-3p, hsa-miR-122-5p, hsa-miR-495-5p, hsa-miR-5194, hsa-let-7g-3p, hsa-miR-642a-3p, hsa-let-7a-3p, hsa-miR-556-5p, hsa-miR-526a-5p, hsa-miR-4699-3p, hsa-miR-519b-5p, hsa-let-7a-2-3p, hsa-miR-143-3p, hsa-miR-4280, hsa-miR-4682, hsa-miR-3978,
hsa-miR-548g-5p, hsa-miR-4722-5p, hsa-miR-4277, hsa-miR-876-5p, hsa-miR-548ar-3p, hsa-miR-4796-3p, hsa-miR-98-3p, hsa-miR-548aw, hsa-miR-1911-3p, hsa-miR-664b-3p, hsa-miR-579-3p, hsa-miR-520g-5p, hsa-miR-3622b-5p, hsa-miR-320a-3p, hsa-miR-4735-3p, hsa-miR-1193, hsa-miR-199a-5p, hsa-miR-6783-5p, hsa-miR-4742-3p, hsa-miR-4696, hsa-miR-4325, hsa-miR-6728-5p, hsa-miR-589-3p, hsa-miR-5004-3p, hsa-miR-130b-3p,
hsa-miR-20b-5p, hsa-miR-627-3p, hsa-miR-4650-5p, hsa-miR-1915-5p, hsa-miR-4270, hsa-miR-6862-5p, hsa-miR-30c-5p, hsa-miR-653-5p, hsa-miR-1261, hsa-miR-382-5p, hsa-miR-6765-5p, hsa-miR-541-3p, hsa-miR-1246, hsa-miR-26b-5p, hsa-miR-4488, hsa-miR-520c-5p, hsa-miR-4463, hsa-miR-486-3p, hsa-miR-5187-5p, hsa-miR-1911-5p, hsa-miR-4711-5p, hsa-miR-19b-1-5p, hsa-miR-3120-3p, hsa-miR-93-5p, hsa-miR-3646,
hsa-miR-4697-5p, hsa-miR-192-5p, hsa-miR-6734-5p, hsa-miR-302c-5p, hsa-miR-1279, hsa-miR-4678, hsa-miR-490-5p, hsa-miR-548h-3p, hsa-miR-4673, hsa-let-7f-2-3p, hsa-miR-507, hsa-miR-6792-3p, hsa-miR-4253, hsa-miR-424-3p, hsa-miR-301b-3p, hsa-miR-655-3p, hsa-miR-5192, hsa-miR-891b, hsa-miR-423-5p, hsa-miR-4518, hsa-miR-539-5p, hsa-miR-1276, hsa-miR-6722-3p, hsa-miR-3148, hsa-miR-34c-5p,
hsa-miR-15b-5p, hsa-miR-6867-5p, hsa-miR-1238-3p, hsa-miR-4736, hsa-miR-1914-3p, hsa-miR-3925-5p, hsa-miR-502-5p, hsa-miR-19b-3p, hsa-miR-4644, hsa-miR-625-5p, hsa-miR-3167, hsa-miR-208b-5p, hsa-miR-641, hsa-miR-6088, hsa-miR-4422, hsa-miR-548aj-5p, hsa-miR-890, hsa-miR-203a-3p, hsa-miR-6873-5p, hsa-miR-424-5p, hsa-miR-4306, hsa-miR-106a-5p, hsa-miR-4439, hsa-miR-1305, hsa-miR-6743-5p,
hsa-miR-4538, hsa-miR-520h, hsa-miR-522-5p, hsa-miR-194-5p, hsa-miR-1266-5p, hsa-miR-1909-3p, hsa-miR-5682, hsa-miR-340-5p, hsa-miR-4645-5p, hsa-miR-3163, hsa-miR-6841-3p, hsa-miR-4457, hsa-miR-18b-5p, hsa-miR-1208, hsa-miR-4260, hsa-miR-211-3p, hsa-miR-548az-3p, hsa-miR-1304-5p, hsa-miR-4789-5p, hsa-miR-548an, hsa-miR-548z, hsa-miR-103a-3p, hsa-miR-518d-5p, hsa-miR-493-3p, hsa-let-7f-5p,
hsa-miR-21-3p, hsa-miR-548e-3p, hsa-miR-5589-3p, hsa-miR-3680-3p, hsa-miR-6749-3p, hsa-miR-301a-3p, hsa-miR-3171, hsa-miR-570-5p, hsa-miR-6835-3p, hsa-miR-129-5p, hsa-miR-1185-1-3p, hsa-miR-3201, hsa-miR-6721-5p, hsa-miR-548x-5p, hsa-miR-4441, hsa-miR-7158-3p, hsa-miR-519c-5p, hsa-miR-4802-3p, hsa-miR-1253, hsa-miR-6882-5p, hsa-miR-6079, hsa-miR-4639-5p, hsa-miR-4693-3p, hsa-miR-6795-5p, hsa-miR-648,
hsa-miR-520g-3p, hsa-let-7a-5p, hsa-miR-302f, hsa-miR-497-5p, hsa-miR-654-5p, hsa-miR-518f-5p, hsa-miR-6855-3p, hsa-miR-619-3p, hsa-miR-1237-5p, hsa-miR-130a-3p, hsa-miR-5580-3p, hsa-miR-1827, hsa-miR-1-3p, hsa-miR-4662a-3p, hsa-miR-4791, hsa-miR-16-5p, hsa-miR-1290, hsa-miR-6848-5p, hsa-miR-484, hsa-miR-208a-5p, hsa-miR-548ba
